Organism: Xenopus laevis
Source: Alliance of Genome Resources disease annotations
Evidence codes: IEA electronic annotation

Associated genes (2):
- tfap2b.L (transcription factor AP-2 beta L homeolog): implicated via orthology, IEA based on TFAP2B (Hsa)
- tfap2b.S (transcription factor AP-2 beta S homeolog): implicated via orthology, IEA based on TFAP2B (Hsa)

Disease: Char syndrome
A patent ductus arteriosus with facial dysmorphism and abnormal fifth digits.
Identifier: DOID:0060563
Synonyms: CHAR; Patent Ductus Arteriosus With Facial Dysmorphism And Abnormal Fifth Digits
Parent terms: is a patent ductus arteriosus; is a syndrome; is a Multiple Abnormalities
